neuron-neuron synaptic transmission
Macaca mulatta, Gene Ontology annotations

The process of synaptic transmission from a neuron to another neuron across a synapse.

Identifier: GO:0007270
Parent terms: is a chemical synaptic transmission
Aspect: biological process
Evidence codes: IBA biological aspect of ancestor; IEA electronic annotation

Genes annotated directly (2):
- OPRL1 (opioid related nociceptin receptor 1): involved in, IEA
- PNOC (prepronociceptin): involved in, IBA; IEA
